oxalate transport (GO:0019532)
Homo sapiens, miEAA, GO Annotations indirect mature

microRNAs (11):
- hsa-miR-409-3p
- hsa-miR-4659a-3p
- hsa-miR-4659b-3p
- hsa-miR-130b-5p
- hsa-miR-33a-3p
- hsa-miR-4753-3p
- hsa-miR-3156-5p
- hsa-miR-335-5p
- hsa-miR-4307
- hsa-miR-1-3p
- hsa-miR-6875-3p
